Organism: Danio rerio
Source: Alliance of Genome Resources curated wild-type expression
Aspect: zebrafish anatomy

Genes expressed here (1):
- lyve1b (lymphatic vessel endothelial hyaluronic receptor 1b): (Larval:Protruding-mouth, RNA in situ) PMID:20976189; (Hatching:Long-pec, RNA in situ) PMID:20549745; 1 more

Structure: lymph vessel endothelium
The vascular endothelium that lines the lymph vessels.
Identifier: ZFA:0005258
Parent terms: is a vascular endothelium; part of lymph vessel
